# Cerebellar-facial-dental syndrome ORPHA:444072

Organism: Homo sapiens
Source: Enrichr library Orphanet Augmented 2021
Set type: genes associated with a disease
Resource: http://www.orphadata.org/

Genes (101):
TNK2, PRRC2B, CC2D1A, CACTIN, CROCC, EDC4, INPP5E, RABL6, SH2B1, NEURL4, SSBP4, FBXL19, INTS1, MIB2, BRAT1, REXO1, TSC2, MAP3K10, CAPN10, CIAO3, SGSM2, CPSF1, ACAP3, NUMA1, AJM1,
EME2, SBF1, PPP1R12C, BTBD2, LRRC14, TELO2, ANAPC2, SPPL2B, HGS, RAI1, ANO8, ZNF316, PTOV1, PKD1P1, CABIN1, CEP131, GLI4, CRTC1, KMT5C, PCNX3, IRF2BP1, UPF1, FLYWCH1, WDR24, SCRIB,
GIGYF1, FBF1, TMEM259, CAPN15, GAK, FBRSL1, RAB11FIP3, RAB40C, PPP6R2, SNAPC4, FZR1, ARFGAP1, SCAF1, ABCA2, PKD1, MAPK8IP3, PPP1R16A, PHRF1, KIFC2, TUBGCP6, TNRC18, ABHD17A, CIC, E4F1, SH3GLB2,
MGRN1, GIT1, ARHGAP33, FAAP100, SNRNP70, TAOK2, ZFTRAF1, ARMC5, CTBP1, PRR12, MBD3, SYMPK, CFAP410, MTA1, ASPSCR1, PPP1R37, CLCN7, PIGQ, DGKZ, PACS2, DGKQ, EVI5L, CSNK1G2, TBC1D10B, BRF1,
INTS11
